Phenotype: absence seizures
Species: Mus musculus
Database: Mouse Genome Informatics, Mammalian Phenotype annotations of single-gene genotypes
Description: impairment of consciousness without convulsions associated with sudden behavioral arrest and widespread bilaterally synchronous spike-and-wave discharges (SWDs) in the electroencephalogram (EEG)
Identifier: MP:0003216
Synonyms: absence epilepsy; spike wave seizures; spike-wave seizures
Parent terms: is a nonconvulsive seizures
Child terms with annotated genes: abnormal spike wave discharge (24)

Genes whose perturbation gives this phenotype (18):
- Mbp (myelin basic protein): Mbp<jve>/Mbp<jve> PMID:25708149
- Gabra1 (gamma-aminobutyric acid type A receptor subunit alpha 1): Gabra1<tm1.1Geh>/Gabra1<+> PMID:22812724; Gabra1<tm1.1Mjga>/Gabra1<+> PMID:26054439
- Gabbr1 (gamma-aminobutyric acid type B receptor subunit 1): Gabbr1<tm1Bet>/Gabbr1<tm1Bet> PMID:11498050
- C1qa (complement component 1, q subcomponent, alpha polypeptide): C1qa<tm1Mjw>/C1qa<tm1Mjw> PMID:20375278
- Gria4 (glutamate receptor, ionotropic, AMPA4 (alpha 4)): Gria4<spkw1>/Gria4<spkw1> PMID:15800200; Gria4<spkw1>/Gria4<spkw1> PMID:18316356; Gria4<spkw1>/Gria4<+> PMID:18316356; 3 more
- Sult4a1 (sulfotransferase family 4A, member 1): Sult4a1<em1Uab>/Sult4a1<em1Uab> PMID:29109113; Sult4a1<em2Uab>/Sult4a1<em2Uab> PMID:29109113
- Kdm1a (lysine (K)-specific demethylase 1A): Kdm1a<tm1Ebg>/Kdm1a<tm1Ebg> PMID:24735673
- Tef (thyrotroph embryonic factor): Tef<tm1Schb>/Tef<tm1Schb> PMID:15175240
- Celf4 (CUGBP, Elav-like family member 4): Celf4<Ff>/Celf4<Ff> PMID:17677002; Celf4<tm1.2Frk>/Celf4<tm1.2Frk> PMID:21745337
- Gabrg2 (gamma-aminobutyric acid type A receptor, subunit gamma 2): Gabrg2<tm1Spet>/Gabrg2<+> PMID:17947380; Gabrg2<tm1.2Rmac>/Gabrg2<+> PMID:33582225
- Gabrd (gamma-aminobutyric acid (GABA) A receptor, subunit delta): Gabrd<tm1Geh>/Gabrd<tm1Geh> PMID:10536021
- Aldh5a1 (aldhehyde dehydrogenase family 5, subfamily A1): Aldh5a1<tm1Kmg>/Aldh5a1<tm1Kmg> PMID:15262267
- Slc9a1 (solute carrier family 9 (sodium/hydrogen exchanger), member 1): Slc9a1<swe>/Slc9a1<swe> PMID:9335342
- Cacng2 (calcium channel, voltage-dependent, gamma subunit 2): Cacng2<stg-wag>/Cacng2<stg-wag> PMID:15677329; Cacng2<stg>/Cacng2<stg> PMID:8229188
- Cacna2d2 (calcium channel, voltage-dependent, alpha 2/delta subunit 2): Cacna2d2<du-2J>/Cacna2d2<du-2J> PMID:11487633; Cacna2d2<du-2J>/Cacna2d2<du-2J> PMID:23732642
- Hcn2 (hyperpolarization-activated, cyclic nucleotide-gated K+ 2): Hcn2<tm1Ldw>/Hcn2<tm1Ldw> PMID:12514127; Hcn2<ap>/Hcn2<ap> PMID:19150498; Hcn2<ap>/Hcn2<+> PMID:19150498
- Ube3a (ubiquitin protein ligase E3A): Ube3a<tm1Alb>/Ube3a<+> PMID:9808466
- Cacna1a (calcium channel, voltage-dependent, P/Q type, alpha 1A subunit): Cacna1a<rkr>/Cacna1a<rkr> PMID:11160387; Cacna1a<tg-4J>/Cacna1a<tg-4J> PMID:18597946; Cacna1a<tm2Nobs>/Cacna1a<tm2Nobs> PMID:19854154; 2 more

Further genes annotated to more specific terms (17):
- Otud7a (OTU domain containing 7A)
- Scn1a (sodium channel, voltage-gated, type I, alpha)
- Elavl3 (ELAV like RNA binding protein 3)
- Nhlrc1 (NHL repeat containing 1)
- Lgi1 (leucine-rich repeat LGI family, member 1)
- Atp1a3 (ATPase, Na+/K+ transporting, alpha 3 polypeptide)
- Adra2a (adrenergic receptor, alpha 2a)
- Kcnh3 (potassium voltage-gated channel, subfamily H (eag-related), member 3)
- Gnb1 (guanine nucleotide binding protein (G protein), beta 1)
- Gnao1 (guanine nucleotide binding protein, alpha O)
- Hdac4 (histone deacetylase 4)
- Scn8a (sodium channel, voltage-gated, type VIII, alpha)
- Arx (aristaless related homeobox)
- Cacna1g (calcium channel, voltage-dependent, T type, alpha 1G subunit)
- Slc10a4 (solute carrier family 10 (sodium/bile acid cotransporter family), member 4)
- Ap3d1 (adaptor-related protein complex 3, delta 1 subunit)
- Lhx6 (LIM homeobox protein 6)
